RNAi effector complex (GO:0031332)
Caenorhabditis elegans, WormEnrichr library GO Cellular Component GeneRIF Predicted zscore

Set type: genes predicted for the term from their co-expression with genes already linked to it

Genes (200):
akt-1, ari-1.2, ari-1.3, athp-3, B0001.8, B0205.9, B0416.4, bath-42, bub-3, C03H5.3, C16C8.11, C16E9.2, C24D10.5, C29F7.10, C47E8.4, C49F5.3, capg-2, ccpp-1, cdk-1, cec-2, cec-3, ceh-83, ceh-93, cerk-1, cfp-1,
cku-70, clec-87, clec-91, cpsf-3, csn-3, ctf-18, ctf-8, cyb-1, cyy-1, D1081.6, dcap-1, ddx-17, dnj-23, dpf-3, dph-6, dut-1, DY3.8, eaf-1, EEED8.3, eef-1B.1, efl-1, ekl-5, emb-27, enri-2, ensa-1,
ent-6, ergo-1, erh-1, eri-1, F02H6.2, F07F6.8, F10E9.3, F14H3.3, F19B10.2, F21D5.6, F33D11.10, F54C4.4, F56A4.12, F56F11.4, fbxa-206, fbxa-210, fbxc-32, fbxl-2, flh-1, fzy-1, gad-1, gip-2, gpaa-1, gtf-2E2, H04M03.3,
H35B03.2, hcf-1, him-10, him-17, hira-1, hrpc-1, hsr-9, ify-1, imp-1, ivph-3, kle-2, lag-1, let-355, lin-53, lin-56, lmn-1, lrr-1, M110.3, mbtr-1, mcm-3, mcm-4, mcm-5, mcm-6, mcm-7, mdf-2,
mdt-22, mec-15, mob-4, mom-4, mstr-1, nasp-2, ncbp-1, npp-19, npp-23, oef-1, otub-3, paa-1, pafo-1, parp-2, pash-1, patr-1, pbs-7, pcn-1, pdk-1, pes-10, pfd-6, pgs-1, plrg-1, prmt-9, prp-17,
prp-31, prps-1, R144.10, rad-51, ran-1, rfc-4, rgs-11, rgs-8.1, rgs-8.2, rnh-2, rnr-1, rnr-2, row-1, rpa-1, rpb-2, rsa-1, rtfo-1, san-1, sel-1, sel-10, set-22, set-24, set-4, sir-2.1, slc-17.2,
slfl-3, sna-2, spt-16, sur-6, syp-6, T04D3.5, T05E12.8, T10B11.8, T11F8.1, T16G12.8, T22C1.1, T23B3.1, T23G11.4, tads-1, taf-5, tag-276, tag-342, tbg-1, tbp-1, tftc-3, tut-2, tyms-1, ubc-25, ubc-7, ubq-1,
use-1, usp-14, utx-1, vamp-7, vkmt-1, W05F2.8, wdr-5.1, Y105E8A.21, Y106G6H.6, Y116A8C.19, Y17G9B.5, Y19D10A.11, Y37D8A.4, Y45G5AM.7, Y73F8A.13, ythc-2, ZC239.20, ZC239.21, zen-4, zhp-3, ZK1098.2, ZK353.9, ZK673.5, ZK688.9, ztf-25
